Organism: Drosophila melanogaster
Source: Gene Ontology annotations
Aspect: molecular function
Evidence codes: IBA biological aspect of ancestor; ISS sequence or structural similarity

Genes annotated directly (2):
- Atg5 (Autophagy-related 5): contributes to, ISS; IBA
- Atg12 (Autophagy-related 12): contributes to, ISS; IBA

GO term: Atg8-family ligase activity
Catalysis of the covalent attachment of the ubiquitin-like protein Atg8 family modifier to phosphatidylethanolamine or phosphatidylserine on a membrane.
Identifier: GO:0019776
Synonyms: APG8 ligase activity; Atg8-like ligase activity
Parent terms: is a ubiquitin-like protein ligase activity
